NONMMUG013246
Mus musculus, miEAA, NPInter mature

microRNAs (2):
- mmu-miR-379-5p
- mmu-miR-1193-3p
